Organism: Mus musculus
Source: miEAA, miRWalk GO mature

microRNAs (18):
- mmu-miR-7b-5p
- mmu-miR-93-5p
- mmu-miR-34a-5p
- mmu-miR-199a-3p
- mmu-miR-324-3p
- mmu-miR-24-3p
- mmu-miR-15a-5p
- mmu-miR-181a-5p
- mmu-miR-23b-3p
- mmu-miR-449a-5p
- mmu-miR-136-5p
- mmu-miR-199a-5p
- mmu-miR-27b-3p
- mmu-miR-30e-5p
- mmu-miR-9-5p
- mmu-miR-195a-5p
- mmu-miR-19b-3p
- mmu-miR-140-5p

microRNA set: GO0005637 nuclear inner membrane
